Disease: Primary Hypertrophic Osteoarthropathy, Autosomal Dominant
Species: Homo sapiens
Database: Rat Genome Database disease ontology annotations
Identifier: DOID:9007281
Synonyms: autosomal dominant pachydermoperiostoses; autosomal dominant pachydermoperiostosis; PHOAD; primary hypertrophic osteoarthropathy, autosomal dominant
Parent terms: is a primary hypertrophic osteoarthropathy
Evidence codes: IAGP association of genotype and phenotype

Genes annotated directly (1):
- SLCO2A1 (solute carrier organic anion transporter family member 2A1): IAGP from ClinVar; IAGP from OMIM; IAGP from ClinVar PMID:25741868; 1 more
